GO term: cellular response to methionine
Species: Mus musculus
Database: Gene Ontology annotations
Description: Any process that results in a change in state or activity of a cell (in terms of movement, secretion, enzyme production, gene expression, etc.) as a result of a methionine stimulus.
Identifier: GO:0061431
Parent terms: is a cellular response to nutrient; is a cellular response to amino acid stimulus; is a cellular response to nitrogen compound; is a cellular response to oxygen-containing compound; is a response to methionine
Aspect: biological process
Evidence codes: IEA electronic annotation; IMP mutant phenotype; ISO sequence orthology

Genes annotated directly (7):
- Mat2a (methionine adenosyltransferase 2A): acts upstream of or within, ISO | involved in, IEA; ISO
- Mtor (mechanistic target of rapamycin kinase): involved in, IEA; ISO
- Nfe2l2 (nuclear factor, erythroid derived 2, like 2): involved in, IEA
- Nprl2 (NPR2 like, GATOR1 complex subunit): acts upstream of or within, ISO
- Prmt1 (protein arginine N-methyltransferase 1): acts upstream of or within, ISO | involved in, IMP PMID:38006878; ISO
- Rraga (Ras-related GTP binding A): acts upstream of or within, ISO
- Samtor (S-adenosylmethionine sensor upstream of mTORC1): acts upstream of or within, ISO | involved in, IEA; ISO
